Organism: Caenorhabditis elegans
Source: Alliance of Genome Resources disease annotations
Evidence codes: IEA electronic annotation

Associated genes (1):
- ears-2 (Nondiscriminating glutamyl-tRNA synthetase EARS2, mitochondrial): implicated via orthology, IEA based on EARS2 (Hsa)

Disease: combined oxidative phosphorylation deficiency 12
A combined oxidative phosphorylation deficiency characterized by infantile onset of hypotonia and delayed psychomotor development or developmental regression that has material basis in homozygous or compound heterozygous mutation in the EARS2 gene on chromosome 16p12.2.
Identifier: DOID:0111493
Synonyms: COXPD12; EARS2-RELATED CONDITION; EARS2-RELATED DISORDERS; leukoencephalopathy-thalamus and brainstem anomalies-high lactate syndrome; leukoencephalopathy with thalamus and brainstem involvement and high lactate; LTBL
Parent terms: is a autosomal recessive disease; is a combined oxidative phosphorylation deficiency; is a Leukoencephalopathies
